Disease: progressive familial intrahepatic cholestasis
Species: Danio rerio
Database: Alliance of Genome Resources disease annotations
Description: An intrahepatic cholestasis characterized by early onset of chronic unremitting cholestasis of hepatocellular origin that progresses to hepatic fibrosis, cirrhosis, and end-stage liver disease before adulthood.
Identifier: DOID:0070221
Synonyms: PFIC
Parent terms: is a intrahepatic cholestasis; is a genetic disease
Child terms with annotated genes: progressive familial intrahepatic cholestasis 2 (2); progressive familial intrahepatic cholestasis 3 (1); progressive familial intrahepatic cholestasis 4 (2); progressive familial intrahepatic cholestasis 5 (1); progressive familial intrahepatic cholestasis 1 (1)
Evidence codes: IEA electronic annotation

Associated genes (8):
- atp8b1 (ATPase phospholipid transporting 8B1): implicated via orthology, IEA based on DNF2 (Sce)
- myo5b (myosin VB): implicated via orthology, IEA based on MYO5B (Hsa)
- pskh1 (protein serine kinase H1): implicated via orthology, IEA based on PSKH1 (Hsa)
- sema7a (semaphorin 7A (JohnMiltonHagen blood group)): implicated via orthology, IEA based on SEMA7A (Hsa)
- slc51a (solute carrier family 51 member A): implicated via orthology, IEA based on SLC51A (Hsa)
- usp53b (ubiquitin specific peptidase 53b): implicated via orthology, IEA based on USP53 (Hsa)
- vps33b (VPS33B late endosome and lysosome associated): implicated via orthology, IEA based on VPS33B (Hsa)
- zfyve19 (zinc finger, FYVE domain containing 19): implicated via orthology, IEA based on ZFYVE19 (Hsa)

Further genes annotated to more specific terms (6):
- abcb11a (ATP binding cassette subfamily B member 11a)
- nr1h4 (nuclear receptor subfamily 1, group H, member 4)
- abcb4 (ATP binding cassette subfamily B member 4)
- tjp2b (tight junction protein 2b (zona occludens 2))
- abcb11b (ATP binding cassette subfamily B member 11b)
- tjp2a (tight junction protein 2a (zona occludens 2))
